bladder calculus
Homo sapiens, Rat Genome Database disease ontology annotations

Stones in the URINARY BLADDER; also known as vesical calculi, bladder stones, or cystoliths.

Identifier: DOID:11355
Synonyms: bladder calculi; Bladder Stone; bladder stones; Calculi of Urinary Bladder; Cystolith; Cystoliths
Parent terms: is a bladder disease; is a lower urinary tract calculus
Evidence codes: EXP inferred from experiment

Genes annotated directly (1):
- AHR (aryl hydrocarbon receptor): EXP from CTD PMID:22232670
